Organism: Homo sapiens
Source: miEAA, miRTarBase mature

microRNAs (1):
- hsa-miR-335-5p

microRNA set: CRHR2
